MP:0004221 abnormal iridocorneal angle
Mus musculus, Enrichr library MGI Mammalian Phenotype 2017

Set type: genes associated with a phenotype

Genes (16):
- Lyst (lysosomal trafficking regulator)
- Foxc1 (forkhead box C1)
- Foxf2 (forkhead box F2)
- Foxc2 (forkhead box C2)
- Kera (keratocan)
- Lgr4 (leucine-rich repeat-containing G protein-coupled receptor 4)
- Pxdn (peroxidasin)
- Vav2 (vav guanine nucleotide exchange factor 2)
- Pax6 (paired box 6)
- Cyp1b1 (cytochrome P450, family 1, subfamily b, polypeptide 1)
- Prss56 (serine protease 56)
- Zeb1 (zinc finger E-box binding homeobox 1)
- Bmp4 (bone morphogenetic protein 4)
- Spns2 (SPNS lysolipid transporter 2, sphingosine-1-phosphate)
- Lmx1b (LIM homeobox transcription factor 1 beta)
- Cpap (centrosome assembly and centriole elongation protein)
